Organism: Homo sapiens
Source: GenCC gene-disease validity submissions

Genes (1):
- RNF168 (ring finger protein 168): moderate (autosomal recessive, Ambry Genetics); definitive (autosomal recessive, ClinGen) PMID:17940005 PMID:19203578; strong (autosomal recessive, Labcorp Genetics (formerly Invitae)) PMID:19203578 PMID:21394101; supportive (autosomal recessive, Orphanet) PMID:19203578 PMID:21394101; 2 more

Disease: RIDDLE syndrome
Identifier: MONDO:0012764
